Factor: mep-1 (MOG interacting and ectopic P-granules protein 1)
Organism: Caenorhabditis elegans
Source: ChIP-Atlas target genes
Method: ChIP-seq peaks within 1 kb of the transcription start site, averaged over public experiments; at most 1,000 genes are listed

Genes ranked by mean peak score (1000):
cdc-48.1, C06A1.6, Y80D4G.2, rpl-3, tasp-1, rnf-113, K01G5.10, rpl-35, Y57G11C.8, spcs-3, K12H4.6, K12H4.5, K12H4.3, rpl-18A, cyc-2.1, Y17G9B.5, rpl-15, K11H12.8, K11H12.1, rab-18, par-2, kbp-4, cox-6B, nduc-2, Y71H2AM.20,
ska-3, rps-12, eelo-2, rps-28, Y41D4B.4, Y39B6A.43, Y62E10A.3, rps-3A, ifet-1, F44E5.4, rps-20, ekl-4, rpn-3, iff-2, hsp-110, F54C9.14, srh-246, rpl-11.2, C26H9A.3, ZK1248.17, H41C03.3, hsp-1, clec-196, srx-115, vha-8,
C17H12.2, set-21, rpl-7A, eef-1G, ctf-4, sec-61.G, F32D8.7, F32D8.13, his-68, his-67, alg-5, set-16, drr-2, T26A8.4, pdtf-1, hsp-90, Y51B9A.5, C47E8.4, C47E8.11, rpl-22, ify-1, puf-9, atat-2, rpl-6, rsp-6,
C33H5.13, rps-19, hsr-9, C55C3.8, rbc-2, ndua-8, Y54F10AM.15, rpl-12, lin-54, tra-3, dld-1, nspg-9, clec-9, tomm-20, W09C5.12, cye-1, ttc-7, mrck-1, ddp-1, clec-47, elk-2, swsn-3, fust-1, ntl-11, gex-3,
his-65, his-57, his-48, his-47, vig-1, hex-3, fbxb-85, tmie-1, dnsn-1, C24H12.4, rps-15A, polh-1, F53A3.7, cox-5A, rfc-4, eef-1A.1, rpb-11, W01G7.4, col-72, swp-1, rpl-23, tag-340, nhl-2, syf-2, K04G7.1,
rpl-37A, bop-1, F36A2.7, hrpa-1, egg-5, klp-18, cogc-2, rps-16, mut-15, fib-1, Y62H9A.7, prp-19, emb-1, K10D2.5, rpl-13, mrpl-55, fdx-2, Y73F8A.26, mcd-1, rps-15, F36A2.9, dnj-11, F38A5.2, rps-24, atx-2,
T07A9.14, ecps-1, ZC506.1, bag-1, rae-1, tba-2, C47B2.2, F33H2.8, F33H2.3, F17E5.2, ZC13.1, icd-2, glr-6, mog-4, plrg-1, asb-2, sti-1, eef-2, clsp-1, fbxl-2, C14A11.9, rps-17, Y53F4B.9, Y53F4B.11, srz-32,
mdt-19, apb-1, mcrs-1, atp-1, his-54, his-53, his-52, his-51, his-22, his-21, his-20, his-19, bet-2, fbxa-90, efl-1, sre-47, spas-1, mig-5, cct-1, wip-1, rpl-19, larp-1, gldi-8, eif-3.C, vps-51,
lin-35, his-18, his-17, frpr-13, tba-1, cup-14, cox-5B, cct-7, ndub-8, T10B5.4, hsp-6, C37H5.5, rpl-9, lpd-7, R07E4.5, R07E4.3, K07C5.3, K07C5.13, F08G2.5, unc-85, T13G4.4, fbxb-58, hsp-60, Y22D7AL.10, mans-3,
serp-1.1, M04B2.4, his-37, C50F4.6, wapl-1, htz-1, T02E1.2, cept-2, attf-2, F09G2.2, rpl-36A, rpb-3, pas-4, nuo-1, nbs-1, C09H10.4, glit-1, dnj-14, F39E9.14, trap-2, sec-15, ile-2, C28G1.2, tub-2, arrd-24,
Y71G12A.5, npl-4.1, clec-175, F59E12.6, F59E12.15, epn-1, jtr-1, Y77E11A.7, spcs-2, mrg-1, mpk-2, cgh-1, C07H6.9, sap-140, mfsd-13.1, imb-1, F44E7.4, nrde-2, atad-3, mrpl-37, lin-7, lin-38, chmp-7, Y54G11A.9, Y54G11A.17,
elof-1, prx-1, mgrn-1, pdhk-2, T13C5.6, F10D7.5, C14F11.7, lam-1, W03F8.4, srsx-6, rps-3, sna-3, ftt-2, uggt-1, pinn-1, mak-2, Y87G2A.18, Y87G2A.1, myrf-1, F13H8.2, snr-6, Y49E10.16, supr-1, dnj-28, Y39E4B.6,
unc-58, pqn-21, gpap-1, scpr-1, npp-19, cpsf-1, ubql-1, pdi-3, rpa-2, mlcd-1, ZK1053.2, vps-39, tre-1, sms-2, nra-2, mtx-1, lin-53, dnj-12, dad-1, arr-1, Y105C5A.1272, Y105C5A.1268, atp-2, C34E10.12, C34E10.10,
tos-1, ufd-3, san-1, agt-2, ZC328.5, F09E5.3, C05C10.5, seip-1, rpl-4, ppm-2, eel-1, ears-2, uncp-18, B0041.8, rpl-14, rcat-1, rpl-31, sac-2, C53C11.4, nhr-142, F44E7.9, spc-1, F40B5.2, nmad-1, hach-1,
cmtr-1, trf-2, rpsa-1, rbg-3, mrps-7, epg-7, Y57G11C.3, B0393.8, rplp-1, phb-1, his-66, his-58, cyp-31A2, Y41E3.13, rpl-27A, trap-3, sec-61.B, sec-16A.2, hsp-3, C15H9.5, pash-1, npp-18, tim-1, tbb-1, rib-2,
pabp-2, marc-3, Y75B8A.23, vps-72, C17E4.11, snrp-3, trm-2A, lnkn-1, fkb-6, famh-136, F31D4.2, vps-60, F41E6.15, C04A11.5, mdt-1.2, dnj-9, hel-1, C26D10.4, ruvb-2, his-4, his-3, T22D1.18, pisy-1, cct-6, alh-9,
K08F11.1, ahsa-1, W01D2.3, F16B12.6, C01G10.7, mcm-3AP, F20D12.12, set-4, nhr-1, miz-1, ins-39, ndk-1, Y48G10A.2, ndab-2, cert-1, zip-4, set-25, rps-23, prp-8, nol-58, dpm-3, bath-42, spd-5, ran-5, npp-6,
R12C12.6, ergi-3, tbc-14, rsp-4, rde-4, ndx-6, cox-14, Y70G10A.4, pola-1, Y47D3A.1, rpl-13A, atp-3, lias-1, F58D5.5, F27C1.2, F09E5.8, fau-1, rpl-39, ran-1, Y20F4.4, dkc-1, C26F1.3, B0511.11, citk-1, smc-5,
rpn-9, klp-6, jhdm-1, T06D8.9, tif-1A, R06C1.4, rps-10, tmem-39, ttc-4, cdc-14, atg-9, C17G10.13, C17G10.1, B0284.3, kat-1, kars-1, C31E10.6, C31E10.5, cyc-1, abcf-2, meic-1, T27E9.2, C47G2.4, rab-7, mex-1,
W03C9.5, mep-1, rab-1, ntl-2.1, algn-5, Y45G5AM.9, W02D3.4, W02D3.13, R04F11.5, R04F11.2, C39F7.5, mrpl-15, wve-1, mdh-2, zfr-1, F20H11.4, wshc-2, top-2, set-26, npp-3, tsr-2, npp-14, cel-1, rps-27, rpl-8,
calf-1, picd-1, pbs-7, F39H11.1, sri-5, rsr-1, mec-6, dnj-13, F54D5.9, hmgs-1, his-9, his-26, his-25, his-14, his-13, his-10, F25B4.4, D2096.7, C36B1.9, imb-3, fbxa-75, rpn-12, rad-23, npp-8, mig-38,
F40F11.3, cdk-7, nefr-1, sep-1, unc-16, sec-3, nhr-47, klp-13, dnj-19, chaf-2, ZK1098.12, Y71G12B.30, nfi-1, gsp-2, sup-35, rps-4, his-6, his-5, Y48A6C.4, Y43B11AR.3, C03A3.2, str-52, srbc-20, rpl-28, mrpl-49,
mek-5, aipl-1, Y62F5A.12, zfyv-19, D2005.4, D2005.3, C37A2.8, Y39G8B.2, B0205.9, spin-4, rsp-3, vha-1, tiar-1, sqv-3, lin-46, cbp-1, R186.8, R186.3, C34C12.8, lelo-4, C18A3.10, otub-2, nep-26, mdt-22, lsy-13,
gtsf-1, clpp-1, F48A11.4, lin-36, lin-23, eef-1A.2, cox-4, rps-13, nfx-1, sym-4, str-12, mes-2, gob-1, fbxa-153, zyg-1, sdha-1, sam-4, ddl-1, F59E12.17, rps-21, hsp-16.41, hsp-16.2, gmps-1, cap-2, F55C5.17,
Y8A9A.2, srpa-68, srh-16, rsp-2, rsp-1, sco-1, C01F1.6, rml-4, rpl-38, Y41E3.1, zen-4, tag-281, tag-280, snr-4, pfs-2, misc-1, mev-1, ced-9, cap-1, agl-1, T07C4.12, K06H7.2, D2024.5, D2024.4, B0432.10,
sar-1, rpl-5, rsl-24D1, lig-4, akap-17A, col-38, clk-2, C07H6.2, uba-5, pfd-1, his-24, clec-53, T04F8.2, F01G4.6, simr-1, phb-2, C06A5.3, snt-2, rps-29, pafo-1, mekk-3, his-32, his-31, haf-3, F57A10.2,
C15C6.3, pbs-3, rbm-7, mtm-3, twk-5, mrpl-47, rsp-7, lact-3, hil-7, snu-13, kola-3, pqn-59, K05C4.7, snrp-40.1, F08G12.3, rps-7, lmp-1, F54D10.5, grk-1, M02F4.2, F19C6.2, pqn-70, ima-3, his-44, his-43,
his-16, his-15, his-12, his-11, ent-2, mpz-5, mdt-27, mask-1, tars-1, kel-1, Y20F4.8, rbm-39, cnk-1, atg-3, T27A8.7, T09F3.2, tbc-11, rpt-1, pifk-1B, npp-12, ent-6, eat-16, ccar-1, dnbp-1, T23H2.3,
F36H2.4, tag-65, sucl-1, set-20, rbg-1, rab-19, plp-2, ccz-1, Y62E10A.23, Y62E10A.20, prcc-1, metl-1, hyls-1, hsp-12.3, hpo-9, ngat-1, F38E11.9, C39E9.12, vha-12, sor-3, let-504, cct-8, Y55F3AR.2, T10E9.8, T10E9.2,
srrt-1, spat-2, mif-3, mecr-2, K10B3.5, F46H5.2, F13G3.10, tag-123, isp-1, islo-1, cyl-1, cdk-12, Y46E12BL.2, C52E4.7, sqd-1, dpy-23, ztf-7, chst-1, C41C4.9, hsp-16.49, hsp-16.11, smu-1, rpl-23A.2, ppm-1.A, nra-3,
erm-1, eif-3.E, apa-2, Y17G7B.18, T14B4.9, T14B4.3, C34B7.1, B0511.17, wee-1.3, rab-5, prx-19, tent-5, nmat-2, Y53C12A.6, Y53C12A.11, smg-8, npl-4.2, imp-2, his-60, his-59, fzr-1, enpl-1, eif-3.L, dhhc-14, malt-1,
gcy-33, ceh-38, W09G3.8, cpr-9, ubc-7, rcor-1, eif-3.B, wht-3, har-1, wwp-1, nrde-4, gfi-3, M163.8, M163.11, ttll-4, rbm-5, pqn-20, mrps-28, mrpl-23, let-70, klc-1, fars-1, atg-7, T08B2.15, rplp-2.1,
etfm-1, rpl-10a, eef-1B.2, Y71F9AL.9, pir-2, wdr-48, vbh-1, ufd-2, ucr-2.1, thoc-7, spr-2, spg-7, sel-5, rpl-34, rpl-35A, rpl-29, rbd-1, ppm-1.H, patr-1, nmat-1, mrpl-17, hat-1, gtbp-1, glt-3, farl-11,
dna-2, crt-1, atg-18, atg-16.2, Y54E10A.6, T23F6.3, M03C11.3, K08F4.3, F58F12.1, F53C11.5, F35G12.12, B0513.4, sftd-3, coh-1, M01F1.9, ndub-3, sec-62, trap-1, snr-3, rsp-5, vps-32.1, nol-10, icd-1, his-62, his-61,
gfl-1, ddx-17, cec-5, aip-1, C56C10.7, taf-12, hst-2, gpb-2, srr-10, spn-4, spe-39, clic-1, C18B12.4, hrpu-2, act-2, act-1, prmt-1, cdkr-3, F59A6.11, rpl-41.2, rpl-41.1, gnrr-1, dnj-10, ucr-2.2, ubr-4,
ssb-1, bath-38, M02D8.3, F52H3.11, C36B7.6, C27C12.4, C27C12.1, C02B8.6, spot-1, B0361.11, hmg-11, grld-1, cox-6C, clec-140, ZK858.6, T05A7.6, usp-48, pph-4.1, maa-1, lin-66, immt-1, ash-2, Y75B8A.31, nosr-1, W04C9.6,
W04C9.2, F30A10.9, C18D11.3, syd-2, swsn-7, vps-37, rps-27A, scyl-1, rpl-21, pgap-1, nhr-32, ima-1, dvc-1, C14B9.10, prel-3, tmed-10, rpl-32, rpl-17, fipr-17, aps-3, Y48G8AL.7, Y48A6B.3, F21C10.10, snx-13, snr-1,
Y59C2A.2, C33C12.10, chd-7, gsox-1, kin-4, zwl-1, vps-22, ubh-4, rpn-7, pak-2, ndc-80, mdf-2, hsp-16.1, his-64, his-63, dot-1.1, col-2, bmy-1, algn-6, ZK1010.10, nduv-3, T27A1.1, K07E3.1, usp-4, F49C12.9,
F09E5.11, C45B11.9, C45B11.8, C27F2.9, vang-1, ubc-6, spk-1, rnf-121, rheb-1, aka-1, ZK484.6, H14E04.2, C16C10.4, B0464.9, rps-8, T10B5.3, ubc-9, mrps-21, jmjd-1.2, jmjc-1, T28F2.2, F39G3.3, F29B9.7, F29B9.5, F29B9.11,
F32D8.5, F32D8.4, F32D8.14, par-5, nucb-1, ntl-4, ZK643.5, ZK643.2, M117.3, npp-27, C49H3.4, crh-1, H05C05.2, wrt-5, rab-14, pcn-1, nipi-3, ucr-1, ddx-15, Y47H10A.4, C09H10.5, vha-15, snfc-5, sas-6, sas-4
